# positive regulation of defense response (GO:0031349)

Organism: Caenorhabditis elegans
Source: WormEnrichr library GO Biological Process GeneRIF Predicted zscore
Set type: genes predicted for the term from their co-expression with genes already linked to it

Genes (200):
aakg-1, abts-3, acy-1, aex-3, akap-1, atg-9, atgp-1, atln-2, B0198.3, B0546.3, bam-2, bris-1, bug-1, C14A11.2, C14A4.12, C29H12.6, C34B4.2, camt-1, ccch-1, ckk-1, ckr-2, clip-1, cpna-5, crh-1, csnk-1,
daf-19, daf-4, daf-5, dgk-5, DH11.5, dip-2, dkf-2, dlk-1, dmd-6, dmsr-1, dop-5, dyn-1, egl-10, egl-19, egl-4, egl-44, egl-8, ephx-1, exc-5, exc-7, F07C6.4, F21D12.3, F26F12.3, F28C1.3, F28E10.1,
F31E3.2, F32B5.6, F32B5.7, F32D1.3, F46G10.2, fbxl-1, feh-1, fmil-1, fnip-2, frm-1, frm-3, frm-7, gbb-1, gfrl-1, gpb-1, gpcp-1, H10E21.5, hda-4, hif-1, hlh-30, hpo-11, ilcr-1, inx-10, ist-1, jac-1,
jip-1, jnk-1, jph-1, K02A6.3, K05F1.6, K09F5.6, K10C3.4, kin-1, kin-2, kin-29, let-526, let-756, lin-14, lin-59, lpin-1, lpr-2, M02E1.1, marc-5, max-2, mca-3, mdl-1, mdt-15, mef-2, mig-38, mig-39,
miz-1, mnk-1, mpz-1, ncr-1, nep-11, nep-26, nhl-2, nhr-1, nhr-173, nhr-19, nhr-3, nhr-88, nkb-1, nrx-1, nxf-1, olrn-1, pac-1, par-1, pde-2, pde-3, pde-4, pdfr-1, pef-1, pitp-1, pkc-1,
plc-1, plx-1, plx-2, ptp-1, ptp-3, qui-1, R04E5.8, R05G6.10, rabx-5, ras-1, rbc-1, rbf-1, rgs-1, rgs-6, rhgf-3, rpm-1, saeg-1, sax-7, scpl-1, sea-2, sem-4, sipa-1, slo-1, sma-9, smp-1,
spsb-1, spv-1, syd-1, T04C9.1, T12A7.2, T13H5.1, T28B11.1, T28D6.4, tax-6, tbc-14, toe-4, tol-1, tpa-1, trk-1, tub-2, unc-10, unc-103, unc-11, unc-13, unc-14, unc-16, unc-2, unc-26, unc-33, unc-36,
unc-43, unc-44, unc-49, unc-53, unc-73, unc-9, unc-94, vab-1, vhp-1, W03G11.4, W06H8.6, xbx-5, Y17G7B.21, Y34D9A.8, Y42A5A.1, Y43F8C.3, Y50D7A.8, Y54G2A.11, Y54G2A.26, Y55B1AR.2, Y57G11C.18, Y57G11C.22, Y71G10AR.4, zfh-2, zfp-1
